Organism: Homo sapiens
Source: DSigDB
Evidence: text mining of abstracts

Genes named with it (196):
- PTK2B: PMID 20951727, 22544749, 22544749, 20510932, 20440070, 20826662
- PRDX2: PMID 24494713, 21757544, 23856335, 22310309, 24911087, 23523635
- PRL: PMID 24877622, 24570624, 21314206, 23641787, 20420486, 21658379
- UGCG: PMID 23027421, 20477934, 21355838, 21629446, 21253021, 20166956
- IGFBP1: PMID 21144859, 24617524, 23085572, 24999471, 21277884, 22797316
- DAOA: PMID 24362575, 21295046, 20600464, 23027419, 21886585, 20417696
- F9: PMID 23454608, 23454608, 24323862, 21827709, 22463118, 20440070
- PLA2G7: PMID 22396854, 20417248, 21664258, 21814183, 24556017, 22361156
- GRIN2A (glutamate ionotropic receptor NMDA type subunit 2A): PMID 21208556, 24487031, 24832868, 22291020, 20070378, 22380693
- PPT1: PMID 21930135, 24512946, 22844979, 20016246, 24363384, 24781287
- GRIN2C: PMID 22197913, 21295149, 20684595, 22125512, 23455314, 22386206
- CSF2RA: PMID 20297669, 23913674, 24008812, 20130197, 21107858, 23113297
- B3GAT1 (beta-1,3-glucuronyltransferase 1): PMID 24325098, 24704373, 22960381, 20728992, 20074620, 20977893
- CCK: PMID 21562094, 23894151, 22508518, 21094216, 22989522, 22072552
- NPHS1: PMID 20823674, 19850060, 23392866, 20739624, 20645408, 22828802
- VIM: PMID 20623543, 21922521, 19937110, 23693027, 20007519, 21879721
- RYR1: PMID 20816925, 23918386, 22761940, 23730923, 23730923, 21781004
- IKBKG: PMID 24256253, 22311068, 22311068, 20966073, 22280157, 21956576
- GRIK1: PMID 24796255, 22778860, 21700715, 20384769, 22564530, 22564530
- ZNF234: PMID 22236710, 24704997, 24647971, 21808001, 22080157, 23742761
- NR3C1: PMID 20381248, 21562275, 20458323, 21382392, 24618816, 24776489
- MMP9: PMID 20043284, 20043284, 22694054, 22694054, 20661683, 20406136
- LIF: PMID 21262808, 22623686, 22750206, 22750206, 20427659, 22466801
- GRM7: PMID 22287544, 22617702, 22138407, 22138407, 23453290, 22425692
- ARC: PMID 19897002, 20824728, 22201125, 23872190, 20666662, 21471000
- UPK3B: PMID 22110373, 21849563, 20573893, 23630632, 19910537, 24189275
- FBXL15: PMID 22989522, 23439383, 23749614, 20878786, 20798822, 23516288
- ATP8A2: PMID 24167414, 22581850, 22510522, 20026316, 21272193, 22574873
- STXBP1: PMID 21904929, 21632941, 21324129, 20332016, 21511007, 21214247
- SOD1: PMID 21704636, 21745715, 22069578, 22274963, 23856406, 20035383
- NSG1: PMID 21953696, 20878786, 22551202, 23159308, 20663588, 22706760
- YWHAG: PMID 19766606, 22328911, 21436042, 22044248, 22154405, 21438403
- CA3: PMID 21388929, 21106833, 22419815, 23262087, 21108993, 23733415
- ESR1: PMID 24608267, 20858508, 20040366, 21725036, 22784608, 21277884
- GUK1: PMID 24399044, 23793416, 23519667, 20805102, 21525273, 24001068
- KRIT1: PMID 23274185, 21558011, 24710523, 20878786, 24491550, 22962589
- TAS2R62P: PMID 21114967, 20724252, 20724252, 20157256, 20157256, 20371618
- ABCG2: PMID 21369957, 22654580, 21209193, 21209193, 20634587, 20357126
- ITPR3: PMID 23269840, 23730923, 23730923, 21781004, 21484933, 24957609
- HTR4: PMID 20676611, 20676611, 21159151, 21277905, 22628394, 22189656
- CNR1: PMID 21740975, 21423504, 24739359, 21145945, 22178986, 23913674
- CALCA: PMID 20144185, 22466243, 19925620, 24184018, 23499700, 20590623
- SPARC: PMID 24323421, 20650285, 24096375, 24722281, 23111339, 20336776
- CYBB (cytochrome b-245 beta chain): PMID 21315745, 22973021, 20739552, 22002428, 24391542, 23559014
- DLG1: PMID 20805102, 23145041, 23145041, 19836928, 20357126, 22225629
- MAOB: PMID 23305400, 20542580, 22133842, 22137476, 22267207, 24769350
- GPX1: PMID 21314463, 21424830, 20682303, 23611578, 20833211, 21884756
- RPS19: PMID 21887379, 20345915, 24703381, 21252670, 19997843, 23519764
- SST: PMID 23330078, 24239118, 20113344, 21912697, 21734275, 23216578
- MTR: PMID 21256196, 20085611, 22238099, 20483885, 23746391, 22924679
- GRM5: PMID 19545477, 19832691, 22594375, 24748330, 22983144, 20371241
- TRAPPC9: PMID 20452333, 24664717, 20388544, 24312008, 21978994, 24744892
- GRM2: PMID 23878366, 22529926, 24487031, 20849926, 22490883, 24748330
- KNG1: PMID 22306444, 24911087, 22467311, 22016492, 20950328, 22268111
- SLC6A3: PMID 20508743, 23400798, 20445035, 21430044, 21550353, 23340980
- TLK2: PMID 21624785, 24751001, 24863918, 22889863, 23742761, 23062356
- KAR: PMID 20518018, 23439589, 23719820, 20580634, 21713662, 20850188
- TYRP1: PMID 22539836, 24041932, 21293254, 23490186, 24722470, 24232452
- BCL2: PMID 22970936, 20526740, 21904929, 23313464, 23022271, 23219339
- CAV3: PMID 20663016, 23440960, 20217863, 22832607, 22832607, 22832607
- NGF: PMID 23485802, 20064691, 20332016, 24149067, 21967807, 21967807
- CALB1: PMID 22922352, 19913087, 19660564, 23891727, 24656783, 21912697
- SLC1A2: PMID 22665047, 24959138, 23859823, 24741055, 20167432, 21352248
- AATF: PMID 22541861, 21743833, 25024750, 24497071, 23485654, 22014690
- GRIN3A: PMID 20420822, 23006484, 23006484, 22238099, 24593912, 22564863
- MMP2: PMID 20661683, 24595240, 19766294, 19766294, 19579000, 21555368
- JUP: PMID 23872399, 21734105, 22446583, 19540097, 20688725, 24227863
- ACSM3: PMID 23219940, 23760271, 23866919, 23866919, 20636282, 21159977
- MMVP1: PMID 22582824, 24144877, 22982438, 21677169, 23415789, 19883632
- KISS1: PMID 21933870, 21933870, 24617524, 20573904, 20573904, 23550014
- VEGFA: PMID 20637274, 20491691, 21198982, 24911952, 24911952, 19710406
- LLGL1: PMID 23921260, 22745500, 20534839, 22421273, 20800661, 23879713
- NDOR1: PMID 23441094, 20534830, 22360858, 21443909, 24462099, 22261079
- RGPD4: PMID 22178136, 20139976, 21436042, 22072671, 23630294, 24712988
- CYREN (cell cycle regulator of NHEJ): PMID 23009959, 21400851, 23354531, 22800732, 21778100, 22412029
- BDNF-AS: PMID 20434997, 20338225, 21986136, 19995614, 23949569, 20947216
- EFEMP2: PMID 20863816, 20226770, 25005096, 24788877, 22287710, 19896473
- CSF2: PMID 21492389, 22810282, 23226176, 22644827, 22644827, 23777103
- F7: PMID 21532577, 24655517, 24220689, 22982438, 21376040, 22243752
- CYCS: PMID 22173498, 24966374, 24941251, 20164347, 22719017, 21394293
- CPP: PMID 21696707, 20594357, 22119382, 19961908, 20849931, 21049266
- ASIC1: PMID 21932071, 23365222, 23365222, 22231470, 20678793, 21558004
- IDO1: PMID 22246008, 22814706, 24710677, 21361867, 23511700, 23511700
- INS: PMID 22613019, 22287710, 20717473, 20636621, 19666081, 24555069
- RHO: PMID 22457807, 23215752, 23707241, 22974415, 21702058, 24664717
- ROS1: PMID 19774672, 19879359, 22043703, 24323862, 23021418, 21434871
- CFD: PMID 21715641, 24492765, 22933786, 19951716, 25077940, 19941066
- TRPA1: PMID 22186081, 24854869, 21211906, 23761909, 20135626, 23959730
- ARTN: PMID 21995852, 21995852, 21256147, 23538441, 20109533, 22217452
- IL1B: PMID 20684043, 20060906, 20060906, 19816055, 19816055, 20705523
- NFE2L1: PMID 23048038, 23048038, 21172391, 21172391, 23085505, 23085505
- SLC7A1: PMID 20661539, 22700086, 20540981, 21314463, 21871530, 19668258
- SH2D3C: PMID 20219644, 22178134, 20553766, 21734275, 23408070, 23949198
- VTRNA1-1: PMID 21612926, 22186081, 24704373, 22542657, 22735490, 23183551
- ITIH4: PMID 22114277, 22552781, 21286834, 23223293, 22795399, 22448134
- GRIA1: PMID 22529926, 23277581, 20400711, 22490883, 24748330, 20395828
- PLG: PMID 21610098, 21610098, 24237885, 24237885, 22181043, 22181043
- ABCA1: PMID 20402598, 20303946, 22366650, 22035109, 20740074, 20831600
- CNTNAP1: PMID 22510741, 21747075, 21616043, 23427325, 21358545, 24248099
- MAPK3 (mitogen-activated protein kinase 3): PMID 21474451, 20660252, 22508518, 20434527, 23585058, 21315561
- GRIN2B: PMID 19857581, 23103326, 23745740, 23425798, 24487031, 24832868
- REG3A: PMID 21656844, 20600248, 21382391, 22211865, 19596359, 20223300
- DECR1: PMID 24163350, 20211250, 20406136, 23567841, 20739552, 20598019
- CDCA7L: PMID 24664717, 21624397, 21377497, 24211700, 23597049, 22730302
- PICK1: PMID 21252856, 24069373, 23940334, 21820454, 21820454, 20018661
- SLC17A7: PMID 21935408, 24145381, 20421694, 25004390, 21722212, 23136427
- ACP1: PMID 23239949, 22885232, 20685990, 22544749, 24588402, 23376245
- CD53 (CD53 molecule): PMID 23988024, 23646971, 22176581, 22539258, 22539258, 24518268
- HDAC2 (histone deacetylase 2): PMID 19565326, 24333847, 22733364, 24495916, 24495916, 24606669
- AURKB: PMID 22354185, 20395828, 21791565, 23348498, 22100272, 22427743
- GRIN3B: PMID 20466026, 20153313, 24814139, 21320125, 23159309, 22564863
- SYP: PMID 21511007, 22640753, 24486380, 20634587, 20623763, 24045778
- APP: PMID 20085783, 21114967, 22450047, 21813692, 21228179, 21865451
- PRCP: PMID 21569782, 23013229, 23688920, 22569573, 20558213, 21277907
- IDE: PMID 24631206, 20402598, 23640537, 22217452, 22325078, 23267003
- SGSM3: PMID 21393462, 22214338, 24528872, 22613741, 22808522, 23349361
- RNASEH2A: PMID 22354185, 23385040, 21971350, 22507034, 20098704, 20812294
- SLC1A3: PMID 24101424, 22665047, 21722212, 22606296, 20569241, 21941777
- LEP: PMID 24690172, 20152888, 23550014, 23692342, 20237279, 23685808
- TSPAN1: PMID 20477934, 21731704, 23672849, 24598217, 20463659, 24172334
- OSBPL1A: PMID 22703994, 24343714, 22071563, 24006087, 23015446, 22134197
- HTT: PMID 22593067, 22198502, 24598832, 20663016, 20735156, 23880871
- DDR2: PMID 22291020, 23933209, 23732229, 21508860, 24370559, 24653553
- GCH1: PMID 21310147, 22521663, 23727219, 24102195, 21151609, 24105414
- RNY4: PMID 21946116, 24220689, 23598407, 22982438, 20719921, 24189275
- FGF13: PMID 23197778, 20109533, 23383140, 22386494, 23026373, 24961432
- SHANK3: PMID 21048139, 21565394, 23100419, 23100419, 22699619, 22699619
- BAX: PMID 23884935, 21609830, 20181846, 19759125, 21850191, 24357921
- CDKN2A: PMID 21616075, 22551202, 20977897, 23159308, 21948083, 22706760
- PTGS1: PMID 22446583, 21846688, 21846688, 22221687, 20470236, 20470236
- IL6: PMID 23640243, 23640243, 21324129, 21624390, 22664467, 22664467
- ATF3: PMID 24515113, 24515113, 21451036, 21451036, 21741621, 22221687
- GRIK5: PMID 21757544, 21757544, 20230879, 23223307, 23223307, 22437735
- NPY: PMID 20179883, 20865722, 20113344, 23016669, 23461866, 23216578
- HOMER1: PMID 20594357, 20576613, 20305784, 23133416, 23133416, 23800465
- KRT10: PMID 20939520, 22012858, 21669274, 22197911, 21574960, 22634870
- ACKR5: PMID 22791363, 22791363, 20384770, 20384770, 20933498, 22217522
- TUBE1: PMID 20215108, 20332016, 23171453, 24667777, 22486492, 22842515
- MAPT: PMID 23824962, 21228179, 23403533, 21860090, 21835884, 21359008
- CASP9: PMID 24237885, 24941251, 20164347, 20164347, 21845865, 19759125
- NONO: PMID 21903137, 20731711, 22641785, 22652097, 22640615, 20540981
- SLC12A5: PMID 21532577, 21954377, 20534839, 22982626, 21849545, 23146738
- CYP2C8: PMID 20821433, 23846855, 20373255, 20373255, 23408070, 20718829
- GRM3: PMID 22614872, 24631392, 24631392, 24631392, 22570482, 19822212
- EPHB2: PMID 21307262, 22869379, 22366650, 22776695, 21813692, 20740074
- DTNBP1: PMID 21035792, 20951727, 20600464, 23027419, 21886585, 23497497
- DCX: PMID 20478273, 21792374, 21792374, 23353758, 24646396, 24956103
- CACNA1S: PMID 20554833, 22396424, 22616722, 20194128, 21080413, 22293720
- GRM1: PMID 24748330, 22114260, 22652057, 24680852, 21980366, 20848228
- PVALB: PMID 23441094, 21468034, 21315745, 22718616, 22355184, 20415633
- ISYNA1: PMID 22436083, 20645313, 24631305, 20884369, 24183786, 23326515
- POTEF: PMID 25007055, 20026316, 22308427, 22287544, 24231043, 20651809
- HPCA (hippocalcin): PMID 22495582, 24177210, 20704590, 19939961, 23843951, 24726847
- HTR2A: PMID 21395010, 24966814, 24577320, 23376699, 24792822, 24488407
- SLC25A20: PMID 23733489, 21224413, 24302990, 24560703, 23425798, 22828748
- BCL2L1: PMID 22158479, 20181846, 20510932, 20458535, 20025854, 23226414
- POLD4: PMID 22198502, 22114158, 20160127, 20060906, 21756552, 19780795
- SNAP25 (synaptosome associated protein 25): PMID 20118925, 20053906, 22640753, 20717473, 24045778, 21166677
- MPO: PMID 21601629, 22796676, 24473380, 22940387, 21610432, 19735360
- IL10: PMID 24041985, 23720065, 23720065, 23207107, 22498075, 22498075
- ADCY8: PMID 19674044, 20231277, 21731559, 23244430, 22586226, 22789433
- SHBG: PMID 23566269, 21763704, 22865247, 20483168, 24256253, 22311068
- MTOR: PMID 21907221, 22395448, 22212527, 21292242, 23611177, 23568219
- ELK3: PMID 22036036, 23341972, 23973554, 22836372, 22627142, 23392353
- DAPK1: PMID 20141829, 20141836, 20141836, 23880846, 22492045, 22492045
- TNF: PMID 24102971, 23973905, 21724521, 23640243, 21382557, 21382557
- LDHA (lactate dehydrogenase A): PMID 24959608, 21043034, 19853865, 21296699, 21556733, 22968593
- POMC: PMID 22584030, 22584030, 23832700, 23832700, 20722663, 22429779
- CYSLTR2: PMID 23233784, 22512920, 21749493, 23818519, 22640474, 24038453
- MUC7: PMID 20152120, 21635779, 24801624, 22051693, 24893573, 20556589
- CDT1 (chromatin licensing and DNA replication factor 1): PMID 22643638, 20587445, 20587445, 20477844, 21291561, 21849563
- MZB1: PMID 23720065, 21985328, 22328515, 22328515, 24098484, 22530815
- HMOX1: PMID 20442725, 21767440, 22467311, 21855684, 20497302, 24412540
- ADRA1A: PMID 22990678, 23518269, 20217863, 20859826, 24508745, 21924562
- P2RY2: PMID 20146080, 23876319, 23351144, 21749490, 21250988, 23733521
- BORA: PMID 21976496, 24632009, 19835658, 21875653, 21586314, 20613880
- ACP2: PMID 23720065, 23348498, 22310180, 23324492, 21749375, 23481689
- CEBPZ: PMID 20516644, 20516644, 21604154, 21527262, 20458535, 21574960
- ERC2: PMID 20650285, 20233208, 23338045, 21985864, 23093947, 23077075
- ACHE: PMID 22393531, 23098644, 23305400, 20926742, 24577482, 23765561
- TACR2: PMID 23311775, 21592255, 22326841, 24573277, 24805978, 19782129
- TUBB4A: PMID 21235717, 21957248, 20801158, 20695649, 21742754, 20528082
- CASP3: PMID 21640820, 24900967, 22026159, 19725066, 23111339, 22950384
- GAD2: PMID 20499581, 22170515, 21965469, 22137476, 22659509, 22659509
- GRIN2D (glutamate ionotropic receptor NMDA type subunit 2D): PMID 21975018, 23455314, 22256617, 22386206, 21995852, 24508768
- PLAT: PMID 21975018, 23301636, 23301636, 21571905, 20302940, 20085611
- GFAP: PMID 20388544, 23988365, 20739703, 23110166, 24786333, 24959138
- CDK5: PMID 24198365, 24198365, 20508838, 21987493, 21987493, 24555476
- NRG1: PMID 21779725, 20433909, 21371516, 21962913, 21962913, 23739962
- S100A1: PMID 23486587, 24786333, 22982625, 21819405, 21941777, 22486492
- PLAU: PMID 22328911, 24486380, 21883228, 22937735, 21586298, 21075106
- GGH (gamma-glutamyl hydrolase): PMID 20610568, 21459761, 20237303, 19666081, 23072263, 23590874
- NTRK2: PMID 24528872, 22258407, 22035109, 22922352, 20220070, 23098797
- ERBB4: PMID 21371516, 21962913, 20951727, 20600464, 21991932, 23891727
- STAT3: PMID 24058769, 23161148, 21376468, 24841769, 24841769, 23226414
- PRRT2: PMID 24494713, 21525377, 20144185, 20043284, 20720110, 24528872

Compound: N-methyl-D-aspartic acid
